Organism: Homo sapiens
Source: Enrichr library DisGeNET
Set type: genes associated with a disease
Resource: https://www.disgenet.org

Genes (15):
- PIK3CB (phosphatidylinositol-4,5-bisphosphate 3-kinase catalytic subunit beta)
- PIK3CA (phosphatidylinositol-4,5-bisphosphate 3-kinase catalytic subunit alpha)
- AKT3 (AKT serine/threonine kinase 3)
- AKT1 (AKT serine/threonine kinase 1)
- PTEN (phosphatase and tensin homolog)
- HERC1 (HECT and RLD domain containing E3 ubiquitin protein ligase family member 1)
- CCND2 (cyclin D2)
- TBC1D7 (TBC1 domain family member 7)
- PIK3CD (phosphatidylinositol-4,5-bisphosphate 3-kinase catalytic subunit delta)
- PIK3R2 (phosphoinositide-3-kinase regulatory subunit 2)
- TSC2 (TSC complex subunit 2)
- MLC1 (modulator of VRAC current 1)
- PIK3CG (phosphatidylinositol-4,5-bisphosphate 3-kinase catalytic subunit gamma)
- GH1 (growth hormone 1)
- MTOR (mechanistic target of rapamycin kinase)

Set: Macroencephaly
